organism morphology variable
Caenorhabditis elegans, WormBase phenotype annotations

Animals exhibit variations in the form, structure or composition of any of its parts at different stages of the lifecycle, compared to control animals.

Identifier: WBPhenotype:0000409
Parent terms: is a organism morphology variant

Genes whose perturbation gives this phenotype (34):
- apr-1 (Adenomatous polyposis coli protein;Adenomatous polyposis coli protein-related protein 1): (allele) WBPaper00003991
- aptf-2 (Transcription factor aptf-2): (allele) WB:WBVar00241237
- cacn-1 (Splicing factor Cactin): (allele) WB:WBVar00251902
- ceh-13 (Homeobox protein ceh-13): (allele) WBPaper00003508
- din-1 (Daf-12-interacting protein 1): (allele) WBPaper00024451
- dpy-22 (Mediator of RNA polymerase II transcription subunit 12): (allele) WB:WBVar00143373
- efn-4 (Ephrin-4): (allele) WBPaper00005631
- egl-18 (Putative transcription factor egl-18): (allele) WB:WBVar00089292
- egl-27 (Egg-laying defective protein 27;GATA-type domain-containing protein): (RNAi) WBPaper00003578
- F10C1.15 (ncRNA): (allele) WBPaper00035491
- F55A8.7: (allele) WB:WBVar00089292
- F56A11.14 (ncRNA): (allele) WBPaper00005631
- hmp-2 (Armadillo/beta-catenin-like repeat protein;Beta-catenin-like protein hmp-2): (allele) WB:WBVar00241247
- ifb-1 (Intermediate filament protein ifb-1): (allele) WBPaper00035491
- let-502 (Rho-associated protein kinase let-502): (allele) WBPaper00002726
- let-725: (allele) WB:WBVar00144875
- lin-30: (allele) WB:WBVar00144384
- lin-40 (DIOX_N domain-containing protein;ELM2 domain-containing protein): (RNAi) WBPaper00003578
- mel-11 (cGMP-dependent protein kinase interacting domain-containing protein): (allele) WBPaper00003517
- mel-26 (Protein maternal effect lethal 26;Protein roadkill): (allele) WB:WBVar00054442
- mum-1: (allele) WB:WBVar00241240
- mum-2: (allele) WB:WBVar00241241
- mum-3: (allele) WB:WBVar00241250
- nob-1 (Homeobox protein nob-1): (RNAi) WBPaper00004109
- pat-2 (Integrin alpha pat-2): (RNAi) WBPaper00037647
- php-3 (Homeobox protein php-3): (RNAi) WBPaper00004109
- pvl-4: (allele) WBPaper00004408
- pxn-2 (Peroxidasin homolog pxn-2): (allele) WBPaper00037647; (RNAi) WBPaper00037647
- spon-1 (Spondin-1): (allele) WBPaper00032007
- unc-130 (Forkhead box protein unc-130): (allele) WBPaper00004380
- vab-19 (ANK_REP_REGION domain-containing protein): (allele) WBPaper00006290
- vab-2 (Ephrin RBD domain-containing protein): (allele) WBPaper00003843
- vab-3 (Paired box protein 6 homolog): (allele) WBPaper00002228
- vab-7 (Homeobox protein vab-7): (allele) WBPaper00024194
